# ventral thalamus nucleus

Organism: Danio rerio
Source: Alliance of Genome Resources curated wild-type expression
Aspect: zebrafish anatomy

Brain nuclei located in the ventral thalamus.

Genes expressed here (7):
- grin2ab (glutamate ionotropic receptor NMDA type subunit 2A b): (Adult, mass spec) PMID:40664506
- grin2ba (glutamate ionotropic receptor NMDA type subunit 2B a): (Adult, mass spec) PMID:40664506
- cdh23 (cadherin related 23): (Juvenile:Days 30-44, RNA in situ) PMID:22977299
- mir92b (microRNA 92b): (Adult, RNA in situ) PMID:17711588
- grin2bb (glutamate ionotropic receptor NMDA type subunit 2B b): (Adult, mass spec) PMID:40664506
- grin2aa (glutamate ionotropic receptor NMDA type subunit 2A a): (Adult, mass spec) PMID:40664506
- grin1a (glutamate ionotropic receptor NMDA type subunit 1a): (Adult, mass spec) PMID:40664506

Further genes annotated to more specific terms (53):
- adipor1a (adiponectin receptor 1a)
- adipor1b (adiponectin receptor 1b)
- adipor2 (adiponectin receptor 2)
- anos1a (anosmin 1a)
- anos1b (anosmin 1b)
- cadm1a (cell adhesion molecule 1a)
- cadm1b (cell adhesion molecule 1b)
- cadm2a (cell adhesion molecule 2a)
- cadm2b (cell adhesion molecule 2b)
- cadm3 (cell adhesion molecule 3)
- cdh6 (cadherin 6)
- crhb (corticotropin releasing hormone b)
- cyp11a1.1 (cytochrome P450 family 11 subfamily A member 1, tandem duplicate 1)
- cyp11a1.2 (cytochrome P450 family 11 subfamily A member 1, tandem duplicate 2)
- cyp11c1 (cytochrome P450, family 11, subfamily C, polypeptide 1)
- cyp17a1 (cytochrome P450 family 17 subfamily A member 1)
- cyp17a2 (cytochrome P450, family 17, subfamily A, polypeptide 2)
- cyp19a1b (cytochrome P450 family 19 subfamily A member 1b)
- cyp21a2 (cytochrome P450 family 21 subfamily A member 2)
- ddc (dopa decarboxylase)
- dre-mir-221 (microRNA 221)
- fdx1 (ferredoxin 1)
- fdx1b (ferredoxin 1b)
- gad1b (glutamate decarboxylase 1b)
- gdnfa (glial cell derived neurotrophic factor a)
- hcrtr2 (hypocretin receptor 2)
- hrh3 (histamine receptor H3)
- hsd3b1 (hydroxy-delta-5-steroid dehydrogenase, 3 beta- and steroid delta-isomerase 1)
- hsd3b2 (hydroxy-delta-5-steroid dehydrogenase, 3 beta- and steroid delta-isomerase 2)
- id2a (inhibitor of DNA binding 2a)
- id2b (inhibitor of DNA binding 2b)
- id3 (inhibitor of DNA binding 3)
- id4 (inhibitor of DNA binding 4)
- kiss1ra (KISS1 receptor a)
- mir34b (microRNA 34b)
- pcdh17 (protocadherin 17)
- pcdh19 (protocadherin 19)
- pmch (pro-melanin-concentrating hormone)
- rbfox1 (RNA binding fox-1 homolog 1)
- septin3 (septin 3)
- septin5a (septin 5a)
- septin5b (septin 5b)
- septin8a (septin 8a)
- septin8b (septin 8b)
- slc25a14 (solute carrier family 25 member 14)
- slc25a27 (solute carrier family 25 member 27)
- slc6a3 (solute carrier family 6 member 3)
- slco1c1 (solute carrier organic anion transporter family, member 1C1)
- th (tyrosine hydroxylase)
- ucp1 (uncoupling protein 1)
- ucp2 (uncoupling protein 2)
- ucp3 (uncoupling protein 3)
- zbtb18 (zinc finger and BTB domain containing 18)

Identifier: ZFA:0005576
Parent terms: is a diencephalic nucleus; part of ventral thalamus
Child terms with annotated genes: ventrolateral thalamic nucleus (23); intermediate thalamic nucleus (3); ventromedial thalamic nucleus (50)
